Organism: Saccharomyces cerevisiae S288C
Source: Saccharomyces Genome Database phenotype annotations

Genes whose perturbation gives this phenotype (1):
- PHO84 (phosphate transporter PHO84): null, classical genetics, no-phosphate medium, low affinity transport downregulated by phosphate limitation PMID:17889672

Phenotype: nutrient uptake: absent (hydrogenphosphate)
Parent terms: is a nutrient uptake: absent
